Organism: Caenorhabditis elegans
Source: WormEnrichr library GO Cellular Component 2018
Set type: genes annotated to a Gene Ontology cellular component

Genes (21):
air-1, air-2, aspm-1, bmk-1, cdc-14, dhc-1, klp-18, klp-7, lin-5, mei-1, mei-2, ooc-5, pam-1, rec-8, rmd-1, tac-1, top-1, tpxl-1, ZK1127.4, zyg-8, zyg-9

Set: spindle pole (GO:0000922)
